Organism: Homo sapiens
Source: miEAA, miRWalk GO mature

microRNAs (8):
- hsa-miR-124-3p
- hsa-miR-148b-3p
- hsa-miR-192-5p
- hsa-miR-197-3p
- hsa-miR-215-5p
- hsa-miR-296-3p
- hsa-miR-335-5p
- hsa-miR-9-5p

microRNA set: GO0071731 response to nitric oxide
